# sterol transport

Organism: Caenorhabditis elegans
Source: Gene Ontology annotations
Aspect: biological process
Evidence codes: IBA biological aspect of ancestor; IEA electronic annotation; IMP mutant phenotype

The directed movement of sterols into, out of or within a cell, or between cells, by means of some agent such as a transporter or pore. Sterols are steroids with one or more hydroxyl groups and a hydrocarbon side-chain in the molecule.

Genes annotated directly (5):
- heh-1 (Putative protein heh-1): involved in, IEA; IBA
- lrp-1 (Low-density lipoprotein receptor-related protein): involved in, IMP PMID:9876188
- ncr-1 (NPC intracellular cholesterol transporter 1 homolog 1): involved in, IBA
- ncr-2 (NPC intracellular cholesterol transporter 1 homolog 2): involved in, IBA
- tag-340 (START domain-containing protein): involved in, IEA

Further genes annotated to more specific terms (4):
abch-1, arv-1, chup-1, ZC328.3

Identifier: GO:0015918
Parent terms: is a lipid transport; is a organic hydroxy compound transport
Child terms with annotated genes: cholesterol transport (5); intracellular sterol transport (3)
